Gene list: MLK2
Species: Homo sapiens
Database: Harmonizome dataset Kinase Library Serine Threonine Kinome Atlas
Description: mitogen-activated protein kinase kinase kinase 10. The protein encoded by this gene is a member of the serine/threonine kinase family. This kinase has been shown to activate MAPK8/JNK and MKK4/SEK1, and this kinase itself can be phoshorylated, and thus activated by JNK kinases. This kinase functions preferentially on the JNK signaling pathway, and is reported to be involved in nerve growth factor (NGF) induced neuronal apoptosis. [provided by RefSeq, Jul 2008] (NCBI Entrez Gene Database, 4294)
Set type: kinase
Association: substrate-kinase associations from high-thorughput phosphoproteomics data
Measurement: protein phosphorylation by PSPA

Genes (100):
ATN1, JUNB, SACK1H, VTN, DTL, ARAP3, ELF2, PLEKHG4, SRSF2, MOSPD3, RALGPS2, ATXN2L, EPS8L2, DCBLD1, LBR, FANCD2, EP300, EML3, PLCH1, LRCH2, GJB1, VDR, EHBP1, PKP4, CDC6,
BCL9L, FRK, SHROOM3, BLM, TBC1D31, CEP164, SPRY2, MYH9, BCCIP, CEP170B, ARID1A, ARHGAP10, ARHGAP17, C2CD5, ZSWIM8, PAK6, ARID2, SIN3A, TMCO1, EEF2K, FARP2, RPL18, CENPA, TCF25, EIF4B,
FKBP15, LRRK2, NFATC4, RANGAP1, DAB2, PHF8, BAIAP2L2, HNRNPU, FOXJ2, EEF1D, SFSWAP, SSB, MKNK2, RBM25, MAP1S, ADSL, NUP107, ABI1, ADCY5, PGBD3, NHSL3, TRIM9, YBX3, PYGO2, CEBPA,
ZC3H14, MINK1, CDK13, PER1, TRMO, EIF4G2, PLPP1, TNFRSF4, TSC22D4, BIRC6, MYOM1, SPTB, NUMA1, MED1, GTSE1, APC, SRRM1, LMNA, ACBD3, NEK6, CLK3, TSPAN10, INCENP, USP32, CTNNB1
